sphingomyelin metabolic process
Homo sapiens, Harmonizome dataset GO Biological Process Annotations 2025

The chemical reactions and pathways involving sphingomyelin, N-acyl-4-sphingenyl-1-O-phosphorylcholine, any of a class of phospholipids in which the amino group of sphingosine is in amide linkage with one of several fatty acids, while the terminal hydroxyl group of sphingosine is esterified to phosphorylcholine. (Gene Ontology, GO_0006684)

Link: http://amigo.geneontology.org/amigo/term/GO:0006684
Set type: biological process
Association: gene-biological process associations from curated gene annotations
Measurement: association by literature curation

Genes (13):
- ABCA2 (ATP binding cassette subfamily A member 2)
- ABCA8 (ATP binding cassette subfamily A member 8)
- ENPP7 (ectonucleotide pyrophosphatase/phosphodiesterase 7)
- OSBP (oxysterol binding protein)
- SAMD8 (sterile alpha motif domain containing 8)
- SGMS1 (sphingomyelin synthase 1)
- SGMS2 (sphingomyelin synthase 2)
- SMPD1 (sphingomyelin phosphodiesterase 1)
- SMPD2 (sphingomyelin phosphodiesterase 2)
- SMPD3 (sphingomyelin phosphodiesterase 3)
- SMPD4 (sphingomyelin phosphodiesterase 4)
- SMPDL3A (sphingomyelin phosphodiesterase acid like 3A)
- VAPA (VAMP associated protein A)
